Organism: Mus musculus
Source: Gene Ontology annotations
Aspect: molecular function
Evidence codes: ISS sequence or structural similarity

Genes annotated directly (1):
- Abat (4-aminobutyrate aminotransferase): enables, ISS

GO term: succinate-semialdehyde dehydrogenase binding
Binding to succinate-semialdehyde dehydrogenase.
Identifier: GO:0032145
Synonyms: succinic semialdehyde dehydrogenase binding
Parent terms: is a enzyme binding
